gastrointestinal system cancer
Xenopus tropicalis, Alliance of Genome Resources disease annotations

An organ system cancer located in gastrointestinal tract that is manifested in organs of the gastrointestinal system.

Identifier: DOID:3119
Synonyms: cancer of digestive system; cancer of gastrointestinal tract; cancer of the digestive system; cancer of the gastrointestinal tract; digestive system cancer; digestive system cancers
Parent terms: is a organ system cancer; is a Gastrointestinal Neoplasms
Child terms with annotated genes: gastrointestinal carcinoma (1); pharynx cancer (64); hepatobiliary system cancer (619); intestinal cancer (522); stomach cancer (248); esophageal cancer (166); oral cavity cancer (136); gastrointestinal lymphoma (1); gastrointestinal stromal tumor (14)
Further genes annotated only to more specific terms: 1071
Evidence codes: IEA electronic annotation

Associated genes (4):
- apc (adenomatous polyposis coli): implicated via orthology, IEA based on Apc (Dme), Apc2 (Dme)
- apc2 (adenomatosis polyposis coli 2): implicated via orthology, IEA based on Apc (Dme), Apc2 (Dme)
- ces2.7 (carboxylesterase 2 gene 7): implicated via orthology, IEA based on CES1 (Hsa)
- smad4 (SMAD family member 4): implicated via orthology, IEA based on SMAD4 (Hsa)
